membrane protein dislocase activity
Dictyostelium discoideum, Gene Ontology annotations

The activity of removing a protein from a membrane, by binding to a transmembrane helical fragment of a tail-anchored protein and releasing it from the the hydrophobic region of one or both lipid bilayers. The reaction is driven by ATP hydrolysis.

Identifier: GO:0140567
Parent terms: is a protein carrier activity; is a ATP-dependent activity
Aspect: molecular function
Evidence codes: IBA biological aspect of ancestor

Genes annotated directly (1):
- ctaA (hypothetical protein): enables, IBA
